Organism: Mus musculus
Source: Enrichr library ESCAPE
Set type: gene sets from embryonic stem cell studies: binding targets, perturbation responses, interactions and screen hits
Resource: http://www.maayanlab.net/ESCAPE/

Up-regulated or higher (228):
Pfkp, Bnipl, Ca14, Gpc3, Slc27a2, Ap1m2, Glod5, Map7d3, Dppa5a, Acsbg3, Gsta4, Map7, Fgf15, Zfp819, Ano9, Cpsf4l, Tfcp2l1, Evc, Bcl11a, Ciart, Calcoco2, Socs2, Arhgap45, Wdr86, Gstt2,
Dmrt1, Enox1, Sh3gl2, Slc5a11, Dusp7, Platr26, Cyp3a13, Fam241b, Ephx2, A830018L16Rik, Plac8, Egln3, Tic1, Trps1, Cxcl12, Ptch1, Syt4, Styxl2, Cd1d1, Gna14, Slc9b2, G2e3, 2010204K13Rik, Pdyn, Ptch2,
Tekt1, As3mt, Blvrb, Crybg2, Pou5f1, Tmem64, Hars2, Setdb1, Plekha4, Rgs9bp, Rhox6, Slc6a15, Ppfibp2, Abcc4, Tmem219, Tmprss5, Lypd6b, Kit, Tdrd12, Smtnl2, Pitpnc1, Ankrd35, Gpx2, Rnf125, BC028528,
Tcf7, Ooep, Tdh, Rcor2, Tcam1, Acss1, Accsl, Utf1, Vill, Eya1, Dlgap3, Dnmt3a, Selenbp2, Gstm1, Jam2, Camkv, Cnpy1, Etv2, Eras, Otx2, Zfp459, Dpp4, Enpp2, Piwil4, Chchd10,
Nfib, Hpdl, Foxd3, Lamtor2, Tfap2c, Lrrc34, Nr5a2, Usp28, Aoah, Derl3, Rragb, Catsperz, Adam23, Dnajc6, Trmt9b, Sinhcaf, Esrrb, Myo1f, Krt17, Selenbp1, Sgk1, Pck2, Fblim1, Mt1, Pold2,
Ly6g6e, Fut9, Thoc5, Porcn, Khdc3, Naprt, Efhd1, Gpt2, Jarid2, Aplp1, Platr10, Ncan, Ssx2ip, Tcf3, Hey1, Sox2, Hck, Pla2g10, Shmt1, Ak7, Tenm4, Fzd7, Trh, Psma8, Olig1,
Rabgap1l, Klf2, Add3, Slc7a3, Ppfia4, Spp1, Lrrc2, Kctd12b, Mycn, Tet1, Tnk1, Manba, AI452195, Cobl, Aire, Ark2c, Dnmt3b, AI467606, Myo1g, Fam81a, Rragd, Grb7, Mia, Pax6, Myh14,
Pipox, Nlrp4f, Mthfd1, Klf15, Kcnk5, Nanog, Aqp3, Spink2, Akap19, Tcf15, Ntrk2, Zmat4, Mylpf, Sfrp4, Pdcl2, Psat1, Jph4, Nr0b1, Tbc1d9, Fgf21, Dpys, Gstm3, AI605151, Dglucy, Cited2,
Nod1, Pir, Morc1, Aadac, Ldhc, Aifm2, Ttc32, Slco4a1, Gdf1, Zfp862-ps, Myb, Sfxn2, Trim2, Alpl, Gli2, Mybl2, Dleu7, Itgb7, Pycr1, Sec14l4, Otub2, Cdca7l, Kif21b, Zfp42, Plk5,
Klf4, Rasgrp2, Sirt5

Down-regulated or lower (467):
Pierce1, Trgj2, Ngfr, Prex2, Sp140l2, Crem, H2bc8, Tesc, Serinc3, Defa20, Vwa5a, Slc26a2, Cldn34c1, Steap1, Bmp8a, Slc45a2, Pdlim3, Fthl17e, Pdgfrl, Kcne5, Noct, Stfa2l1, BC026762, Clca1, Casp8,
Fam107b, Prr18, Pgcka1, Dusp14, Defa23, Iigp1, Krt8, Perp, Ptpn13, Zfp503, Asb12, Tmsb4x, L2hgdh, Tex15, Plac9, Klk1b27, Rdm1, Hspa1a, Tpo, Abcb1b, BC061212, H2-T13, Nts, Sned1, Hmga2,
Mtch1, Col5a1, Eva1b, Vmn1r227, 6720475J19Rik, Serpina3c, Plaur, Col8a1, Cxcl10, Fgfbp1, Cthrc1, Taf7l, Glrx, Csf2rb, Col1a1, Nox4, Colec12, Ulbp1, Brdt, Fhl2, 2410039M03Rik, Dcn, Rex2, Morc4, Ahnak,
Tnfrsf19, Flnc, Tuft1, 5031425E22Rik, Usp26, Serpinb9, Vnn1, Anxa3, Crlf2, Rnf128, Lgals4, Nlrp4c, Rp2, Mgll, Shisal2b, Ankrd22, Cd59a, Tgfb2, Vgll3, Ccny, Sfxn3, Cd59b, Cdkl1, Pitx1, Gm4827,
Limch1, Bambi, Ccn2, 2810429I04Rik, Dsc2, Igfbp7, Or6c217, Ddn, Krtap5-1, Lgals6, Stfa2, S100a6, Speer4f1, Cyp2b13, Lhx2, Bmi1, Eya4, Msx2, Plin2, Irgm1, Cpq, Pramel48, L3hypdh, Zfp773, Ust,
Rassf4, Akr1c18, C130073F10Rik, Wls, Krt18, Alox5, Sdc2, Dock5, Ifi203, Apof, Tmsb15l, Vcan, Tnfaip6, Spdye4b, Col5a2, Gria4, Tacr3, Phyh, Cyp2b9, Cyp2b10, Idi1, Adgrl3, Slc25a31, Axin2, Casp4,
Klk1b24, Pramel39-ps, Camk2d, Cpd, Ripk3, Tbx1, AU018829, Leng9, Cfap53, Farp1, Pax1, Gbp3, LOC544818, Cdkn2b, Nefm, Lats2, Tbx4, Cd44, Ccdc80, Ccdc85a, Cmtm3, Ly6c1, Slc22a30, Wnt6, Jcad,
Dusp6, Cnksr3, Phlda1, Nat8l, Hoxc9, Stox1, Myo5b, Frzb, Cav2, Ecscr, Thbs1, Spty2d1, Arsk, Or10a5, H1f2, Tex12, Gprc5a, Lmna, Rhob, A530040E14Rik, Echdc3, H4c9, Coch, Tcstv1a, Ift70b,
Pramel52-ps, Nt5e, Zfp809, Cdkn1a, Nkx2-5, Uba1y, Ccl3, Lhx5, Phldb2, Lgals1, Tspan2, Arhgef28, Rell1, C030027H14Rik, Cdk6, Tshz1, Asb13, Myo1e, Myo1c, Pcdh19, Axl, 4932415M13Rik, Cavin1, Rbbp7, Usp17lb, Gpat2,
Plbd1, Amigo2, Cdx2, Rpl39l, Osbpl5, LOC625240, Stfa3, Pvr, 1700010D01Rik, Specc1, Trap1a, Ets1, Penk, Arl4d, Tmem40, Emp3, Ca3, Hltf, Ido2, 4930412F09Rik, Lgr4, Cldn34c4, Mctp1, Lpl, Pmp22,
Dazl, Raph1, Defa4, Dusp4, Mdm2, Tex101, Arhgap6, Map4k5, Fam181b, Zfp352, Serpine1, Anxa2, Tlr2, Ankrd1, Ppp1r18, Arsj, Lum, Scn3b, Zfp560, Arhgef26, Id3, Or8b46, Pcdh8, Usp14, Colgalt2,
Zscan4c, Vim, Cdh2, B3galnt1, BC051019, Zfp37, Emp1, Sbspon, Scamp1, Gm20559, Bhlhe22, 1700049E17Rik1, Pde1a, Anxa1, Stc2, Mbd1, Zfpm2, 1700052K11Rik, Adam8, Mex3b, Synpo2l, Hoxd13, Endod1, Hmgn3, Tbx20,
Nkx2-9, Foxf2, Gbp2b, Cdh4, Nat8f2, Col3a1, Plk2, Egfr, Gbp2, Slc39a8, Slc10a6, LOC381508, Trp53inp1, Ppp1r2-ps7, Clic1, 5031410I06Rik, Cav1, Spock3, P4ha2, Nid1, Clu, Defa-rs2, Stfa1, Samd5, Irx2,
Rusc2, Speer5-ps1, Tcstv3, Esx1, Defa3, St8sia4, Asb4, Tdpoz1, Arg2, Gpat3, Zeb2, Dhh, Atf7ip, Pdgfrb, Commd3, Bmp1, Resf1, Nr4a1, P2rx7, Aldh1a3, Ceacam19, S100a11, Adamdec1, Krt20, Fcgr3,
Fgf1, Pcdh17, Gsn, Anxa5, RBMY1A1, Lgals3, Nefl, Gadd45g, Ubash3b, Efhc2, Dkk1, Fbxw18, Speer4d, Zfp451, Prss23, Tuba3a, Speer4cos, Wnt10a, Sparc, Id1, Vax2, Cphx1, C87414, Or1e1, Eif1a,
Cacna1s, Defa1, Csta2, Pif1, Map3k8, Cplane1, Dst, Loricrin, Slamf9, Myof, Nelfa, Col1a2, Chst1, Spaca1, Fbn1, Mbnl2, Wnt3, Msx1, Zdhhc20, Krtap4-13, Slc25a24, Serpina3m, Pcmt1, 2610524H06Rik, Tnfrsf1a,
Ca2, 1700066C05Rik, Plod2, Lrig1, Or1x2, Mael, Pcdh18, Prnd, 8030474K03Rik, Prnp, Or8b41, Nat8f4, Sycp1-ps1, Tax1bp3, Ucma, Irs1, Grm5, Ica1l, Ap1s2, Copg2os2, Ccng1, S100a10, Gdf6, Mtus2, Akr1c21,
Csf1, Tex19.1, Eif1ad15, Them4, Ccn4, Gpm6a, Lrrc58, Mrc1, Serpinh1, Plat, Mmp12, Mme, Usp17la, Edn1, Adgrg2, Scx, Elk3, Emp2, Dspp, Foxd1, Sp5, AF067063, Sp110, Foxg1, Arhgef5, BC064078,
Acot1, Ifi202b, Gli3, Zfp677, Man1a2, Cyp7b1, App, Clec10a, Ier5, Tchh, Ddit4l, AI836003, Apobec2, Mmp9, Defa6

Gene set: SETDB1-19884255
Study: PMID:19884255
